Organism: Mus musculus
Source: miEAA, miRPathDB GO Molecular function mature

microRNAs (13):
- mmu-miR-5125
- mmu-miR-412-3p
- mmu-miR-3097-5p
- mmu-miR-141-3p
- mmu-miR-3110-5p
- mmu-miR-129-2-3p
- mmu-miR-471-3p
- mmu-miR-129-1-3p
- mmu-miR-3087-3p
- mmu-miR-1983
- mmu-miR-1b-3p
- mmu-miR-200a-3p
- mmu-miR-3470b

microRNA set: symporter activity
